Organism: Homo sapiens
Source: Harmonizome dataset GO Biological Process Annotations 2025
Set type: biological process
Association: gene-biological process associations from curated gene annotations
Measurement: association by literature curation

Genes (10):
- BBS2 (Bardet-Biedl syndrome 2)
- BBS4 (Bardet-Biedl syndrome 4)
- CARTPT (CART prepropeptide)
- GDF15 (growth differentiation factor 15)
- GFRAL (GDNF family receptor alpha like)
- LEP (leptin)
- MKKS (MKKS centrosomal shuttling protein)
- NENF (neudesin neurotrophic factor)
- PPARA (peroxisome proliferator activated receptor alpha)
- SPX (spexin hormone)

Set: negative regulation of appetite
Any process that reduces appetite. (Gene Ontology, GO_0032099)
Link: http://amigo.geneontology.org/amigo/term/GO:0032099
